Gene set: pheochromocytoma
Species: Homo sapiens
Database: Enrichr library OMIM Expanded
Set type: genes associated with a disease
Resource: http://www.omim.org/downloads

Genes (83):
CTBP1 DRD1 NCOR2 PTPRK RET CAV3 VIPR1 PIK3R1 GIPC1 PTK2 STAT3 PTGIR CREB1 GNAQ ADCY2 ADORA2A ARNT CREBBP PTPN13 AIP NHERF1 THRA ADRB2 AKAP13 CCND1
KIF1B RGS18 CDX2 LHCGR TSHB SDHB CRHR1 CDK1 HNF4A ARHGEF4 CEBPA CAV1 CTNNB1 PPARA SDHD HSP90AA1 LHB OPRD1 AHR APC POU2F1 KPNA2 DRD2 PLAG1 GNAS
VHL HMGA2 NR2F1 PRKACA NFKB1 ADCY1 FOS AXIN2 TSHR EGFR TFAP2A RELA EP300 CSNK2A1 PTPRU GTF2B HDAC2 MEN1 SMAD1 CSNK2A2 PPP2CA IQGAP1 JAK2 CXCR2 GNAI2
HNF1B CGA IGF1R HNF1A BUB1 FUS JAK1 ADCY5
